Relations of Homo sapiens VDAC3 in curated interaction databases, through Pathway Commons

VDAC3 interacts with AAR2 (BioGRID) [PMID 28515276]; ABCC1 (BioGRID) [PMID 22939629, 26344197, 31536960]; ABCC3 (BioGRID) [PMID 26344197]; ABCE1 (BioGRID) [PMID 25659154]; ACAA1 (BioGRID) [PMID 22939629]; ACAD9 (IntAct) [PMID 23260140]; ACE2 (BioGRID) [PMID 34709727]; ACOT9 (BioGRID) [PMID 31536960]; ACTB (IntAct/BioGRID) [PMID 15047060, 31536960]; ACTN4 (BioGRID) [PMID 31536960]; ADGRE5 (IntAct/BioGRID) [PMID 28514442, 33961781]; AGR2 (BioGRID) [PMID 30575818]; ANKRD34C (BioGRID) [PMID 31536960]; ANXA1 (IntAct) [PMID 15047060]; ANXA2 (IntAct) [PMID 15047060]; ANXA6 (IntAct) [PMID 15047060]; APOE (IntAct/BioGRID) [PMID 28514442, 33961781]; APP (IntAct/BioGRID) [PMID 25959826, 30664241]; ARL6IP5 (BioGRID) [PMID 31536960]; ARL8B (BioGRID) [PMID 31536960]; ATF2 (IntAct/BioGRID) [PMID 22304920]; ATP1A1 (BioGRID) [PMID 26344197, 31536960]; ATP1B3 (BioGRID) [PMID 26344197]; ATP5F1A (IntAct/BioGRID) [PMID 15047060, 23260140, 26344197]; ATP5F1B (IntAct/BioGRID) [PMID 23260140, 26344197, 31536960].
VDAC3 interacts with ATP5F1C (IntAct/BioGRID) [PMID 23260140, 26344197, 31536960]; ATP5F1D (IntAct/BioGRID) [PMID 23260140, 26344197]; ATP5ME (BioGRID) [PMID 26344197]; ATP5MF (BioGRID) [PMID 31536960]; ATP5MG (IntAct/BioGRID) [PMID 23260140, 31536960]; ATP5MK (BioGRID) [PMID 31536960]; ATP5PB (IntAct/BioGRID) [PMID 23260140, 26344197]; ATP5PD (IntAct/BioGRID) [PMID 23260140, 26344197]; ATP5PO (IntAct/BioGRID) [PMID 23260140, 26344197]; ATP6AP1 (BioGRID) [PMID 31536960]; ATP6V0D1 (BioGRID) [PMID 26344197, 31536960]; ATP6V1A (BioGRID) [PMID 26344197, 31536960]; ATP6V1H (BioGRID) [PMID 22939629]; BCAP31 (BioGRID) [PMID 26344197]; BCKDHA (BioGRID) [PMID 31536960]; BCL2L13 (BioGRID) [PMID 31536960]; BIRC3 (BioGRID) [PMID 30948266]; BSG (BioGRID) [PMID 34709727]; BST2 (BioGRID) [PMID 31536960]; C15orf48 (BioGRID) [PMID 31536960]; C17orf75 (BioGRID) [PMID 31536960]; CALR (BioGRID) [PMID 31536960]; CALU (BioGRID) [PMID 31536960]; CASP4 (IntAct/BioGRID) [PMID 17353931]; CCNF (BioGRID) [PMID 33729478, 36114006].
VDAC3 interacts with CD177 (IntAct) [PMID 21193407]; CD4 (IntAct/BioGRID) [PMID 15047060]; CD44 (BioGRID) [PMID 31536960]; CD59 (BioGRID) [PMID 31536960]; CDC42 (BioGRID) [PMID 31536960]; CDR2 (BioGRID) [PMID 31536960]; CDV3 (BioGRID) [PMID 22939629]; CFTR (IntAct) [PMID 36012204]; CHD3 (BioGRID) [PMID 28977666]; CHM (BioGRID) [PMID 35271311]; CISD1 (BioGRID) [PMID 26344197]; CISD2 (BioGRID) [PMID 26344197]; CLEC16A (BioGRID) [PMID 36538041]; CLEC4D (BioGRID) [PMID 34709727]; CLEC4E (BioGRID) [PMID 34709727]; CLTC (BioGRID) [PMID 26344197]; COA3 (BioGRID) [PMID 31536960]; COIL (BioGRID) [PMID 34079125]; CORO1C (BioGRID) [PMID 31536960]; COX15 (IntAct/BioGRID) [PMID 29128334]; COX4I1 (BioGRID) [PMID 26344197, 31536960]; COX5A (BioGRID) [PMID 26344197]; COX6C (BioGRID) [PMID 31536960]; COX7A2L (BioGRID) [PMID 31536960]; COX7C (BioGRID) [PMID 31536960].
VDAC3 interacts with COX8A (BioGRID) [PMID 31536960]; CTSL (BioGRID) [PMID 34709727]; CUL9 (BioGRID) [PMID 31536960]; CYB5R1 (BioGRID) [PMID 31536960]; CYB5R3 (BioGRID) [PMID 31536960]; CYC1 (BioGRID) [PMID 26344197, 31536960]; DAD1 (BioGRID) [PMID 31536960]; DDOST (BioGRID) [PMID 26344197, 31536960]; DDR1 (IntAct) [PMID 22057045]; DDRGK1 (BioGRID) [PMID 32807901]; DDX24 (IntAct/BioGRID/HPRD) [PMID 16169070]; DDX3X (IntAct) [PMID 15047060]; DDX5 (IntAct) [PMID 15047060]; DHCR7 (BioGRID) [PMID 31536960]; DHRS2 (IntAct) [PMID 15047060]; DNAH8 (BioGRID) [PMID 31536960]; DNAJC10 (BioGRID) [PMID 31536960]; DPP4 (BioGRID) [PMID 34709727]; DUSP23 (BioGRID) [PMID 27432908]; ECSIT (IntAct) [PMID 23260140]; ECT2 (BioGRID) [PMID 31586073]; EEF1B2 (IntAct) [PMID 15047060]; EEF1D (BioGRID) [PMID 31536960]; EGLN3 (BioGRID) [PMID 26972000]; EIF3B (IntAct) [PMID 15047060].
VDAC3 interacts with EIF3C (IntAct) [PMID 15047060]; EIF3D (IntAct) [PMID 15047060]; EIF3E (IntAct) [PMID 15047060]; EIF3I (IntAct) [PMID 15047060]; EIF3K (IntAct) [PMID 15047060]; EIF3M (IntAct) [PMID 15047060]; EIF4A1 (BioGRID) [PMID 22939629]; EIF4A2 (IntAct) [PMID 15047060]; ENO1 (IntAct) [PMID 15047060]; EPHB4 (IntAct/BioGRID) [PMID 35384245]; ERICH5 (IntAct/BioGRID) [PMID 28514442]; ESR1 (IntAct/BioGRID) [PMID 31527615]; ESR2 (BioGRID) [PMID 29509190]; FAF1 (BioGRID) [PMID 28443643]; FAF2 (IntAct/BioGRID) [PMID 22119785]; FAM8A1 (IntAct/BioGRID) [PMID 28514442, 33961781]; FANCD2 (BioGRID) [PMID 31180492]; FARSB (IntAct) [PMID 15047060]; FBXO6 (BioGRID) [PMID 22268729]; FBXW7 (BioGRID) [PMID 34869326, 35280682]; FKBP8 (BioGRID) [PMID 35271311]; FOXRED1 (IntAct) [PMID 23260140]; FSCN1 (BioGRID) [PMID 31298480]; G3BP1 (IntAct) [PMID 34901782]; G3BP2 (IntAct) [PMID 34901782].
VDAC3 interacts with GALNT2 (BioGRID) [PMID 31536960]; GANAB (BioGRID) [PMID 31536960]; GAPDH (IntAct) [PMID 15047060]; GLMP (BioGRID) [PMID 31536960]; GNAI2 (IntAct) [PMID 15047060]; GNB1 (BioGRID) [PMID 31536960]; GNB2 (BioGRID) [PMID 31536960, 37689310]; GNB4 (BioGRID) [PMID 31536960]; GNG5 (BioGRID) [PMID 31536960]; GSTK1 (IntAct) [PMID 17353931]; H2BC10 (IntAct) [PMID 15047060]; H2BC4 (IntAct) [PMID 15047060]; H2BC6 (IntAct) [PMID 15047060]; H2BC7 (IntAct) [PMID 15047060]; H2BC8 (IntAct) [PMID 15047060]; HADHA (BioGRID) [PMID 31536960]; HADHB (BioGRID) [PMID 31536960]; HIRIP3 (IntAct/BioGRID) [PMID 30021884]; HK1 (BioGRID) [PMID 35271311]; HK2 (BioGRID) [PMID 35271311]; HLA-B (IntAct) [PMID 17353931]; HNRNPA1 (IntAct) [PMID 15047060]; HNRNPA2B1 (IntAct) [PMID 15047060]; HNRNPC (BioGRID) [PMID 31536960]; HNRNPD (IntAct/BioGRID) [PMID 15047060, 31536960].
VDAC3 interacts with HNRNPH1 (IntAct) [PMID 15047060]; HRAS (IntAct/BioGRID) [PMID 28514442, 33961781]; HSP90AA1 (IntAct) [PMID 15047060]; HSP90AB1 (IntAct) [PMID 15047060]; HSP90B1 (BioGRID) [PMID 31536960]; HSPA8 (IntAct) [PMID 15047060]; HSPD1 (IntAct) [PMID 15047060]; HTT (IntAct) [PMID 17500595]; ICAM1 (BioGRID) [PMID 31536960]; IFITM3 (BioGRID) [PMID 34709727]; IKBKE (IntAct) [PMID 17353931]; ILVBL (BioGRID) [PMID 26344197]; IMMT (BioGRID) [PMID 26344197]; ITGA5 (BioGRID) [PMID 31536960]; ITGA6 (BioGRID) [PMID 31536960]; ITGAV (BioGRID) [PMID 31536960]; ITGB5 (BioGRID) [PMID 31536960]; JAGN1 (BioGRID) [PMID 26344197]; KIF14 (BioGRID) [PMID 31586073]; KIF20A (BioGRID) [PMID 31586073]; KLF16 (IntAct/BioGRID) [PMID 35140242]; KLF8 (IntAct/BioGRID) [PMID 35140242]; KPNB1 (IntAct) [PMID 15047060]; KPRP (BioGRID) [PMID 31536960]; LAMTOR3 (BioGRID) [PMID 22939629].
VDAC3 interacts with LCK (IntAct) [PMID 15047060]; LGALS9 (BioGRID) [PMID 31995728]; LMBR1L (BioGRID) [PMID 31073040]; LRPPRC (IntAct/BioGRID) [PMID 15047060, 31536960]; LRRK2 (IntAct) [PMID 31046837]; LSM14A (BioGRID) [PMID 35271311]; LYPD3 (BioGRID) [PMID 26186194]; MAGEA6 (IntAct) [PMID 17353931]; MAGT1 (BioGRID) [PMID 26344197, 31536960]; MAPRE1 (BioGRID) [PMID 35271311]; MAPT (IntAct) [PMID 35063084]; MAX (BIND) [PMID 12808131]; MCAM (BioGRID) [PMID 31536960]; MEST (BioGRID) [PMID 31536960]; MGST1 (BioGRID) [PMID 31536960]; MGST3 (BioGRID) [PMID 31536960]; MLEC (BioGRID) [PMID 31536960]; MME (IntAct) [PMID 15047060]; MOGS (BioGRID) [PMID 31536960]; MRC2 (BioGRID) [PMID 31536960]; MRPL53 (BioGRID) [PMID 22939629]; MRPL58 (IntAct/BioGRID) [PMID 20186120]; MT-ATP6 (IntAct) [PMID 23260140]; MT-CO2 (BioGRID) [PMID 26344197, 31536960]; MTCH1 (BioGRID) [PMID 26344197].
VDAC3 interacts with MTCH2 (BioGRID) [PMID 26344197]; MYC (BIND/BioGRID) [PMID 12808131, 36424410]; MYL12A (IntAct/BioGRID) [PMID 15047060, 31536960]; MYL6 (IntAct) [PMID 15047060]; NAA40 (BioGRID) [PMID 33916271]; NAP1L1 (BioGRID) [PMID 31536960]; NCAPD3 (IntAct) [PMID 29028794]; NCL (IntAct/BioGRID) [PMID 15047060, 31536960]; NDN (IntAct/BioGRID) [PMID 32529326]; NDUFA4 (BioGRID) [PMID 31536960]; NDUFA7 (BioGRID) [PMID 22939629]; NDUFA9 (BioGRID) [PMID 26344197, 31536960]; NDUFB7 (BioGRID) [PMID 26344197]; NDUFB8 (BioGRID) [PMID 26344197]; NDUFS1 (BioGRID) [PMID 31536960]; NDUFS2 (BioGRID) [PMID 31536960]; NDUFS3 (BioGRID) [PMID 31536960]; NDUFS4 (BioGRID) [PMID 26344197]; NDUFS5 (BioGRID) [PMID 31536960]; NDUFS7 (BioGRID) [PMID 31536960]; NDUFS8 (BioGRID) [PMID 26344197, 31536960]; NDUFV1 (BioGRID) [PMID 31536960]; NEBL (BioGRID) [PMID 31536960]; NEDD4 (BioGRID) [PMID 31974380]; NEK11 (BioGRID) [PMID 31536960].
VDAC3 interacts with NIPSNAP1 (BioGRID) [PMID 31536960]; NME3 (BioGRID) [PMID 33961781]; NPM1 (IntAct) [PMID 15047060]; NR2C2 (BioGRID) [PMID 30463901]; NRP1 (BioGRID) [PMID 34709727]; NTRK1 (BioGRID) [PMID 25921289]; OBSL1 (BioGRID) [PMID 24711643]; OCIAD2 (BioGRID) [PMID 31536960]; OTUB1 (IntAct/BioGRID) [PMID 26752685]; P2RY6 (IntAct/BioGRID) [PMID 30833792]; PALM (BioGRID) [PMID 31536960]; PCCB (BioGRID) [PMID 31536960]; PCNA (IntAct) [PMID 26030842]; PCYOX1 (BioGRID) [PMID 31536960]; PDHA1 (BioGRID) [PMID 31536960]; PDHB (BioGRID) [PMID 31536960]; PGC (BIND) [PMID 9406551]; PHB1 (IntAct/BioGRID) [PMID 15047060, 26344197, 31536960]; PHB2 (BioGRID) [PMID 26344197, 31536960]; PHF8 (BioGRID) [PMID 31536960]; PIN4 (BioGRID) [PMID 22939629]; PLEKHA4 (BioGRID) [PMID 31091453]; PLEKHG4 (IntAct/BioGRID) [PMID 32203420]; PLEKHG5 (BioGRID) [PMID 31536960]; PLOD1 (BioGRID) [PMID 31536960].
VDAC3 interacts with PLOD3 (BioGRID) [PMID 31536960]; PLXNB2 (BioGRID) [PMID 31536960]; PML (BioGRID) [PMID 31536960]; POR (BioGRID) [PMID 31536960]; POTEF (BioGRID) [PMID 31536960]; PPIF (BioGRID) [PMID 22939629]; PQBP1 (BioGRID) [PMID 22939629]; PRC1 (BioGRID) [PMID 31586073]; PRKACA (BioGRID) [PMID 35271311]; PRKN (BioGRID) [PMID 23060438, 23068103, 23503661, 35256949]; PTMA (BioGRID) [PMID 31536960]; RAB11A (BioGRID) [PMID 31536960]; RAB15 (BioGRID) [PMID 31536960]; RAB19 (BioGRID) [PMID 31536960]; RAB1A (BioGRID) [PMID 35271311]; RAB21 (BioGRID) [PMID 31536960]; RAB2A (BioGRID) [PMID 31536960, 35271311]; RAB5C (BioGRID) [PMID 31536960]; RAB5IF (BioGRID) [PMID 31536960]; RAB7A (BioGRID) [PMID 31536960]; RACK1 (IntAct) [PMID 15047060]; RAF1 (BioGRID) [PMID 36244648]; RAN (IntAct) [PMID 15047060]; RAP2A (IntAct/BioGRID) [PMID 28514442]; RBM27 (BioGRID) [PMID 22939629].
VDAC3 interacts with RER1 (BioGRID) [PMID 35271311]; RIC3 (BioGRID) [PMID 26186194]; RIF1 (IntAct/BioGRID) [PMID 30021884]; RNF2 (BioGRID) [PMID 24457600]; RPL11 (IntAct) [PMID 15047060]; RPL18 (IntAct) [PMID 15047060]; RPL22 (IntAct) [PMID 15047060]; RPL7 (IntAct) [PMID 15047060]; RPL7A (IntAct) [PMID 15047060]; RPLP0 (IntAct/BioGRID) [PMID 15047060, 26344197]; RPLP0P6 (BioGRID) [PMID 31536960]; RPLP1 (IntAct) [PMID 15047060]; RPN1 (BioGRID) [PMID 26344197, 31536960]; RPN2 (BioGRID) [PMID 31536960]; RPS10 (IntAct) [PMID 15047060]; RPS12 (IntAct) [PMID 15047060]; RPS13 (IntAct) [PMID 15047060]; RPS18 (IntAct) [PMID 15047060]; RPS19 (IntAct) [PMID 15047060]; RPS24 (IntAct) [PMID 15047060]; RPS27A (BioGRID) [PMID 22939629]; RPS3A (IntAct) [PMID 15047060]; RPS4X (IntAct) [PMID 15047060]; RPS7 (IntAct) [PMID 15047060]; RPS8 (IntAct) [PMID 15047060].
VDAC3 interacts with RPS9 (IntAct) [PMID 15047060]; RPSA (IntAct) [PMID 15047060]; RRP1B (IntAct) [PMID 20926688]; RYBP (IntAct) [PMID 34316702]; SARNP (BioGRID) [PMID 22939629]; SBDS (BioGRID) [PMID 22939629]; SCAF4 (BioGRID) [PMID 31536960]; SCARB2 (BioGRID) [PMID 31536960]; SCCPDH (BioGRID) [PMID 31536960]; SCO2 (BioGRID) [PMID 22939629]; SCP2 (BioGRID) [PMID 22939629]; SDF2 (BioGRID) [PMID 31536960]; SDHB (BioGRID) [PMID 26344197]; SERINC3 (IntAct) [PMID 17353931]; SERPINH1 (BioGRID) [PMID 22939629]; SF1 (BioGRID) [PMID 22939629]; SF3B4 (BioGRID) [PMID 22939629]; SGPL1 (BioGRID) [PMID 26344197]; SLC16A11 (IntAct) [PMID 28666119]; SLC25A11 (BioGRID) [PMID 26344197]; SLC25A20 (BioGRID) [PMID 31536960]; SLC25A3 (BioGRID) [PMID 26344197, 31536960]; SLC25A4 (BioGRID) [PMID 31536960]; SLC25A5 (BioGRID) [PMID 31536960]; SLC38A1 (IntAct) [PMID 25561175].
VDAC3 interacts with SLC4A1 (BioGRID) [PMID 31536960]; SNAI1 (BioGRID) [PMID 29331416]; SOAT1 (IntAct/BioGRID) [PMID 29128334]; SPATA19 (IntAct/BioGRID) [PMID 28514442, 33961781]; SPCS3 (BioGRID) [PMID 31536960]; SPRTN (BioGRID) [PMID 33567341]; SRC (IntAct/BioGRID) [PMID 28514442, 33961781]; SRPRB (BioGRID) [PMID 22939629]; SSR1 (BioGRID) [PMID 26344197]; SSR3 (BioGRID) [PMID 26344197]; SSR4 (BioGRID) [PMID 31536960]; SSRP1 (IntAct) [PMID 15047060]; STOM (IntAct/BioGRID) [PMID 27173435]; STON2 (BioGRID) [PMID 31536960]; STX12 (BioGRID) [PMID 26344197]; STX7 (BioGRID) [PMID 26344197]; SUGP1 (BioGRID) [PMID 22939629]; TAF1 (BIND) [PMID 12808131]; TECR (BioGRID) [PMID 26344197]; THY1 (BioGRID) [PMID 22939629]; TKT (BioGRID) [PMID 22939629]; TMEM109 (BioGRID) [PMID 31536960]; TMEM205 (BioGRID) [PMID 31536960]; TMEM256 (BioGRID) [PMID 22939629]; TMPRSS11B (BioGRID) [PMID 34709727].
VDAC3 interacts with TMPRSS2 (BioGRID) [PMID 34709727]; TMPRSS4 (BioGRID) [PMID 34709727]; TMX1 (BioGRID) [PMID 26344197]; TNPO1 (IntAct) [PMID 15047060]; TOLLIP (BioGRID) [PMID 33545068]; TOMM22 (BioGRID) [PMID 26344197, 31536960]; TOMM40 (BioGRID) [PMID 26344197, 31536960]; TOMM5 (BioGRID) [PMID 31536960]; TOP3B (BioGRID) [PMID 34709727]; TPTE (BioGRID) [PMID 27432908]; TRIM14 (BioGRID) [PMID 29053956]; TRIM17 (BioGRID) [PMID 31536960]; TRIM67 (BioGRID) [PMID 36215168]; TSPO (BioGRID) [PMID 26344197]; TUBA1A (IntAct/BioGRID) [PMID 15047060, 31536960]; TUBB (IntAct) [PMID 15047060]; TUBB4B (IntAct/BioGRID) [PMID 20360068]; TUT7 (BioGRID) [PMID 31536960]; UBA52 (BioGRID) [PMID 22939629]; UBB (IntAct/BioGRID) [PMID 15047060, 22939629]; UBC (BioGRID) [PMID 16196087, 22939629, 33141564]; UBXN8 (BioGRID) [PMID 26389662]; UFL1 (BioGRID) [PMID 32807901]; UNC93B1 (IntAct/BioGRID) [PMID 30833792]; UQCRC1 (BioGRID) [PMID 31536960].
VDAC3 interacts with UQCRC2 (BioGRID) [PMID 31536960]; UQCRQ (BioGRID) [PMID 31536960]; USP11 (BioGRID) [PMID 36490346]; USP14 (BioGRID) [PMID 30425250]; USP15 (BioGRID) [PMID 28276505]; VAPA (BioGRID) [PMID 22939629, 26344197]; VAPB (BioGRID) [PMID 22939629]; VDAC1 (IntAct/BioGRID) [PMID 15047060, 22939629, 23260140, 29128334, 30021884, 31536960 and 1 more]; VDAC2 (IntAct/BioGRID) [PMID 15047060, 22939629, 23260140, 30021884, 31536960, 35271311]; VIM (IntAct) [PMID 15047060]; VIRMA (BioGRID) [PMID 29507755]; WDR5 (BioGRID) [PMID 33022573]; YBX1 (IntAct) [PMID 15047060]; YME1L1 (BioGRID) [PMID 22939629]; ZBTB2 (BioGRID) [PMID 33301849]; ZNF227 (IntAct/BioGRID) [PMID 30021884]; ZNF365 (IntAct/BioGRID) [PMID 30021884]; ZNF598 (BioGRID) [PMID 28685749]; ZNF782 (BioGRID) [PMID 31536960]; ZRANB1 (BioGRID) [PMID 35944360].